Organism: Mus musculus (genes given as human orthologs)
Source: Harmonizome dataset Allen Brain Atlas Adult Mouse Brain Tissue Gene Expression Profiles
Set type: tissue
Association: gene-tissue associations by differential expression of gene across tissues
Measurement: gene expression by in situ hybridization

High expression (220):
CFDP1, NRL, SFMBT1, CREB3L2, CHRNB1, FARSB, ING1, TLR7, SLC25A40, PHOX2B, PNMA8B, ASB12, MGRN1, ASAH1, SLC35H1, PSMF1, MGAM, WIF1, OAT, A4GALT, PUS7, TAGLN2, LIN54, STAB2, BET1,
HOXB2, ATG14, MIER3, SCGB3A1, KLF1, SUCNR1, HOXA2, SMARCAL1, SNX3, UBE2R2, ZIC3, ZNF704, C1orf53, UHMK1, LEPROT, FASN, TCIRG1, GPATCH11, SIGLEC9, AP1G1, RBMS3, TAAR9, ATP13A2, SAT2, CAPN7,
CLN8, SUMO3, NPFF, WFIKKN1, LRRC8E, FOXO4, ZFHX4, SDR16C5, PCSK7, PLEKHN1, APOA5, PLIN2, GPBP1L1, HYPK, SCOC, PAX4, POGLUT1, PIKFYVE, KLB, MGAT4A, S1PR3, TSC1, BHMT2, NSDHL, PAX8,
ARHGAP29, GPER1, ZNF827, TYMS, IGSF23, KAT5, DMXL1, MPP1, GLIPR2, KCNA5, SLC7A7, ITPKB, CAMTA1, EIF3H, UBFD1, OPHN1, FUNDC1, TM9SF2, TMEM208, LASP1, NTRK3, MAN1B1, MVD, TMEM252, BBS2,
PSMB6, MFAP5, TNS1, PHF6, OR51S1, SCG5, GALNT12, GPI, NAE1, MSGN1, HOXB5, CECR2, DNASE1L3, CCDC47, ABHD12, SLC39A6, PAFAH1B3, VRTN, FDPS, HMX1, KCNK18, MYPOP, BICD1, SEMA6D, FGFR4,
GPR75, LSP1, MSMO1, OR10J5, ASB2, NCCRP1, CBY2, WT1, TPD52L2, KCNJ1, SOX9, FBXO7, TMCO5A, KLHDC2, DLL4, MAP2K7, DISP2, IPO8, CLEC1A, ZMYM4, SMIM23, DCUN1D4, XPNPEP2, RNF215, NFATC2IP,
MRPL19, TRIM72, TMEM43, ADSS2, WDR70, TBX6, SARAF, HELT, IRAK4, KCND1, IZUMO1R, SLC6A16, ZFTA, CLCN3, DNAJB7, URGCP, FECH, TUFM, UQCC6, MTERF3, RGS10, NICN1, SLC9D1, ABCC8, KCNK6,
ZFP1, INTS11, SRP14, ACSL3, CNDP2, HDHD3, UBR1, ARL4C, SMARCA5, LCMT2, MRPL9, HOXC4, NEK9, ST8SIA4, SLC35B1, KCNJ13, HAAO, TAFAZZIN, OSBPL1A, CEP164, PTGR2, STX2, RNF168, IGDCC4, EIF3K,
KMT2A, MTO1, SHOC2, USP33, CACNA2D4, RPS27A, PSEN1, SLC18A3, LMX1A, RMDN3, RPS26, GIMAP1-GIMAP5, HYAL2, BIVM, GABRR2, CREBRF, LRRC52, MRPS7, BMPR1B, STX16

Low expression (259):
FBXW4, MCOLN2, GIN1, YIPF5, TMEM168, EBP, ANXA13, UHRF1, TGM4, POLR1G, CCNB1, PADI6, CBX2, EMC3, XPO1, BSPRY, AMBN, DEGS2, RNF2, REEP3, HYAL1, CYP3A5, ANPEP, OR4K2, LYRM2,
COG2, TEX13A, SNRNP70, TXNDC11, NOP16, MICAL2, SSR3, PSMB8, SHMT1, SMPD4, TDRD3, SDHC, HEATR6, ABHD17C, SDS, ARAF, GATA5, NRAP, TLCD4, BORCS7, CMSS1, RMND1, RPAP2, TBCK, GAST,
MPG, APIP, PHTF2, DNAJB11, VMAC, AUP1, ABHD16A, ZNF275, TWSG1, CCNG1, SERPINB4, BPIFB4, MISP, CHD1, MIOX, HRAS, MTARC2, SSX2IP, TRAFD1, BHLHA15, ACP2, TLR6, SH3BP2, SPP2, METTL8,
CRY2, GBP7, OBP2B, SYTL4, SLC15A2, PHF14, C11orf24, GTF2H1, SMC5, CALHM2, PHLDA1, A3GALT2, NOX4, UBE2H, METTL22, CAAP1, ACCS, FGB, ANG, CUL2, COL18A1, COX7A2, KMT5B, AKAP10, FERMT1,
SH3YL1, RPS15, SAR1A, RNASE13, CDC42EP1, MTMR10, RNF180, EIF3M, IDO2, COMT, FAM180A, LRRC18, MIMS2, EXOSC7, HSD3B2, PECR, RPE, CXCL12, ZSWIM1, CORT, SLC16A9, KCNK10, ECT2, CNOT10, ZNF644,
MRPS16, UCP2, MTIF2, IL18, JADE1, KANSL1L, SMTNL1, BCL2L10, DPAGT1, CD40, MYF6, ITGAV, MTX1, FGG, PRR12, F13B, KANSL1, AP5M1, FANCE, RGMB, NEIL3, NCK2, SNX24, E2F1, GNPAT,
HOMER2, LECT2, ALAS1, C1orf54, EFCAB5, DNMT3L, TAGAP, NXT1, ABRAXAS1, NXNL1, CDCA3, TP53RK, OR4B1, ISCA1, ARG1, NUDT2, CORO1A, GRHL1, RNPC3, IFI44L, ARF6, RNASEK, NIPAL2, TMT1B, WIPF1,
FIZ1, ATG10, SLC23A1, SRPK3, RNF141, IVNS1ABP, ALDH3A2, CENPM, AGXT, ANTXRL, KRAS, SOX18, SFSWAP, MELTF, IGF2BP1, MND1, ARHGAP45, GCA, COL22A1, RIOK2, BROX, MMADHC, TTC36, MAGEH1, WFIKKN2,
TSPYL1, KDM3A, SLC5A11, NHLRC3, B3GNT3, MYLIP, SUCO, STIM1, HEATR1, NECAP2, SEC63, NUDC, RNF144B, CDC42EP2, RTN4RL1, FARS2, RNF8, MED27, F3, TMBIM6, RNF121, MPHOSPH6, FBXO32, FBXO8, NONO,
CCL22, CIMAP2, EIF4EBP2, PHAF1, NUDT1, PSMD3, NMI, IL17B, MTMR4, POGLUT2, PLEK2, SPATS2, ZFAND6, CTSA, NCSTN, PAN3, CCDC77, MTFR1L, ENG, VPS52, MAST3, TCP11X2, MFGE8, PIP5K1A, IL24,
FUBP1, NABP2, WDR91, MTG2, POLE2, ZFP28, GATD1, DCAKD, FBH1

Gene set: Nucleus of the solitary tract
